PHF23 (Homo sapiens): relations recorded in curated interaction databases

PHF23 interacts with ARID4B (IntAct/BioGRID) [PMID 28514442, 33961781]; ATXN7L1 (BioGRID) [PMID 33961781]; BRD4 (BioGRID) [PMID 32416067]; BRMS1L (IntAct/BioGRID) [PMID 28514442, 33961781]; CASP6 (IntAct) [PMID 32814053]; COPB2 (BioGRID) [PMID 35831314]; COPG1 (BioGRID) [PMID 35831314]; CYCS (IntAct) [PMID 32814053]; DBNL (BioGRID) [PMID 35831314]; EEF1D (IntAct) [PMID 20195357]; EP300 (BioGRID) [PMID 33742100]; ERBB2 (IntAct/BioGRID) [PMID 25640309]; FGFR3 (IntAct) [PMID 32814053]; FOXK2 (IntAct/BioGRID) [PMID 25609649]; GSN (IntAct) [PMID 32814053]; HCCS (IntAct/BioGRID) [PMID 24981860, 26186194, 28514442, 33961781]; HDAC1 (BioGRID) [PMID 35271311]; HMGB1 (BioGRID) [PMID 35831314]; HRAS (IntAct) [PMID 32814053]; HSP90B1 (BioGRID) [PMID 35831314]; IGHV1-46 (IntAct) [PMID 24981860]; IGLC1 (IntAct/BioGRID) [PMID 24981860]; KLF11 (IntAct) [PMID 32814053]; KLF9 (IntAct/BioGRID) [PMID 35140242]; LAMP2 (IntAct) [PMID 32814053].
PHF23 interacts with LRSAM1 (IntAct/BioGRID/HPRD) [PMID 16169070, 25484098]; PRH1 (BioGRID) [PMID 24981860]; PRH2 (BioGRID) [PMID 24981860]; PRKN (BioGRID) [PMID 35256949]; PRSS23 (IntAct/BioGRID/HPRD) [PMID 16169070]; RAN (IntAct) [PMID 32814053]; RBBP4 (BioGRID) [PMID 35831314]; RBBP7 (BioGRID) [PMID 35831314]; REN (BioGRID) [PMID 33961781]; SAP130 (IntAct/BioGRID) [PMID 28514442, 33961781]; SAP30 (IntAct/BioGRID) [PMID 28514442, 33961781]; SART1 (BioGRID) [PMID 35831314]; SF3B1 (BioGRID) [PMID 35831314]; SIN3A (IntAct/BioGRID) [PMID 28514442, 33961781]; SIN3B (IntAct/BioGRID) [PMID 28514442, 33961781]; SMC2 (BioGRID) [PMID 35831314]; STK11 (IntAct/BioGRID) [PMID 25640309]; SUDS3 (IntAct/BioGRID) [PMID 28514442, 33961781]; TBK1 (BioGRID) [PMID 37506885]; TRIM55 (BioGRID) [PMID 31391242]; TRIM63 (BioGRID) [PMID 31391242]; VTA1 (BioGRID) [PMID 35831314]; XPC (BioGRID) [PMID 35831314]; ZRANB1 (BioGRID) [PMID 35944360].